mitochondrial inner membrane peptidase complex (GO:0042720)
Homo sapiens, miEAA, GO Annotations indirect mature

microRNAs (14):
hsa-miR-770-5p hsa-miR-3180-5p hsa-miR-4443 hsa-miR-650 hsa-miR-145-5p hsa-miR-103a-2-5p hsa-miR-5195-3p hsa-miR-6515-5p hsa-miR-218-5p hsa-miR-3612 hsa-miR-6815-3p hsa-miR-4712-5p hsa-miR-3188 hsa-miR-587
